Organism: Homo sapiens
Source: PanglaoDB
Organ: Epithelium
Germ layer: Mesoderm

Canonical markers (13):
ANPEP CD24 CDH1 CLDN1 EPCAM KRT13 KRT14 KRT3 KRT7 MUC1 OCLN SCGB1A1 TP63

Other markers (114):
- AGER (advanced glycosylation end-product specific receptor)
- AGR2 (anterior gradient 2, protein disulphide isomerase family member)
- ALOX15 (arachidonate 15-lipoxygenase)
- ANLN (anillin, actin binding protein)
- APOA1 (apolipoprotein A1)
- AQP3 (aquaporin 3 (Gill blood group))
- BMI1 (BMI1 proto-oncogene, polycomb ring finger)
- BOK (BCL2 family apoptosis regulator BOK)
- BRCA1 (BRCA1 DNA repair associated)
- CCL20 (C-C motif chemokine ligand 20)
- CD2 (CD2 molecule)
- CDH3 (cadherin 3)
- CDKL1 (cyclin dependent kinase like 1)
- CDKN2A (cyclin dependent kinase inhibitor 2A)
- CEACAM1 (CEA cell adhesion molecule 1)
- CEACAM5 (CEA cell adhesion molecule 5)
- CKAP2 (cytoskeleton associated protein 2)
- CKAP2L (cytoskeleton associated protein 2L)
- CRYBA1 (crystallin beta A1)
- CTSE (cathepsin E)
- CXCL10 (C-X-C motif chemokine ligand 10)
- CXCL17 (C-X-C motif chemokine ligand 17)
- CXCL8 (C-X-C motif chemokine ligand 8)
- DEFB1 (defensin beta 1)
- DGAT2 (diacylglycerol O-acyltransferase 2)
- DKK3 (dickkopf Wnt signaling pathway inhibitor 3)
- DLX5 (distal-less homeobox 5)
- ECT2 (epithelial cell transforming 2)
- EHF (ETS homologous factor)
- ELF3 (E74 like ETS transcription factor 3)
- EMILIN2 (elastin microfibril interfacer 2)
- EXO1 (exonuclease 1)
- F5 (coagulation factor V)
- FERMT1 (FERM domain containing kindlin 1)
- FMO5 (flavin containing dimethylaniline monoxygenase 5)
- FOXA1 (forkhead box A1)
- FZD6 (frizzled class receptor 6)
- GABRP (gamma-aminobutyric acid type A receptor subunit pi)
- GATA2 (GATA binding protein 2)
- GGT1 (gamma-glutamyltransferase 1)
- GPA33 (glycoprotein A33)
- GUCA2A (guanylate cyclase activator 2A)
- HBEGF (heparin binding EGF like growth factor)
- HIRIP3 (HIRA interacting protein 3)
- HMMR (hyaluronan mediated motility receptor)
- ICAM1 (intercellular adhesion molecule 1)
- IFI16 (interferon gamma inducible protein 16)
- IL1R1 (interleukin 1 receptor type 1)
- INCENP (inner centromere protein)
- ITGA1 (integrin subunit alpha 1)
- ITGA2 (integrin subunit alpha 2)
- ITGA4 (integrin subunit alpha 4)
- ITGA5 (integrin subunit alpha 5)
- ITGAL (integrin subunit alpha L)
- ITGB4 (integrin subunit beta 4)
- ITPR2 (inositol 1,4,5-trisphosphate receptor type 2)
- IVL (involucrin)
- KIF15 (kinesin family member 15)
- KIF20B (kinesin family member 20B)
- KIF23 (kinesin family member 23)
- KLK1 (kallikrein 1)
- KLK10 (kallikrein related peptidase 10)
- KLK3 (kallikrein related peptidase 3)
- KRT1 (keratin 1)
- KRT15 (keratin 15)
- KRT16 (keratin 16)
- KRT2 (keratin 2)
- KRT5 (keratin 5)
- LGALS4 (galectin 4)
- LTF (lactotransferrin)
- LYPD8 (LY6/PLAUR domain containing 8)
- MECOM (MDS1 and EVI1 complex locus)
- MSX1 (msh homeobox 1)
- MUC13 (mucin 13, cell surface associated)
- MUC16 (mucin 16, cell surface associated)
- MUC5AC (mucin 5AC, oligomeric mucus/gel-forming)
- NKD1 (NKD inhibitor of Wnt signaling pathway 1)
- NRP2 (neuropilin 2)
- P2RX7 (purinergic receptor P2X 7)
- PAQR5 (progestin and adipoQ receptor family member 5)
- PGR (progesterone receptor)
- PHGR1 (proline, histidine and glycine rich 1)
- PIGR (polymeric immunoglobulin receptor)
- PLA2G4A (phospholipase A2 group IVA)
- PLEKHS1 (pleckstrin homology domain containing S1)
- PRC1 (protein regulator of cytokinesis 1)
- PRG4 (proteoglycan 4)
- PROM1 (prominin 1)
- PSCA (prostate stem cell antigen)
- RAI14 (retinoic acid induced 14)
- RNF128 (ring finger protein 128)
- SCNN1A (sodium channel epithelial 1 subunit alpha)
- SCNN1B (sodium channel epithelial 1 subunit beta)
- SCNN1D (sodium channel epithelial 1 subunit delta)
- SCNN1G (sodium channel epithelial 1 subunit gamma)
- SEC23B (SEC23 homolog B, COPII component)
- SELENBP1 (selenium binding protein 1)
- SFN (stratifin)
- SFRP5 (secreted frizzled related protein 5)
- SI (sucrase-isomaltase)
- SLC25A48 (solute carrier family 25 member 48)
- SLC46A2 (solute carrier family 46 member 2)
- SPRR1B (small proline rich protein 1B)
- SPTSSB (serine palmitoyltransferase small subunit B)
- ST6GAL1 (ST6 beta-galactoside alpha-2,6-sialyltransferase 1)
- SYCN (syncollin)
- THRSP (thyroid hormone responsive)
- TM4SF20 (transmembrane 4 L six family member 20)
- TSPAN1 (tetraspanin 1)
- TSPAN8 (tetraspanin 8)
- TSTD1 (thiosulfate sulfurtransferase like domain containing 1)
- TTR (transthyretin)
- VSIG2 (V-set and immunoglobulin domain containing 2)
- ZFP42 (ZFP42 zinc finger protein)

Cell type: Epithelial cells
